Osteoporosis
Homo sapiens, DisGeNET, curated associations

UMLS: C0029456
Class: Disease or Syndrome

Associated genes (63):
- LRP5 (LDL receptor related protein 5): score 0.90; CTD, GENOMICS_ENGLAND; 0 papers
- COL1A1 (collagen type I alpha 1 chain): score 0.70; CTD, GENOMICS_ENGLAND; 0 papers
- VDR (vitamin D receptor): score 0.70; CTD; 0 papers
- WNT1 (Wnt family member 1): score 0.70; CTD, UNIPROT; 2 papers
- COL1A2 (collagen type I alpha 2 chain): score 0.67; CTD, GENOMICS_ENGLAND; 0 papers
- PTH (parathyroid hormone): score 0.60; CTD; 6 papers
- TGFB1 (transforming growth factor beta 1): score 0.60; CTD; 1 papers
- TNFSF11 (TNF superfamily member 11): score 0.60; CTD; 1 papers
- CALCR (calcitonin receptor): score 0.50; CTD; 0 papers
- CYP19A1 (cytochrome P450 family 19 subfamily A member 1): score 0.50; CTD; 1 papers
- TNFRSF11B (TNF receptor superfamily member 11b): score 0.50; CTD; 1 papers
- PDLIM4 (PDZ and LIM domain 4): score 0.41; CTD; 0 papers
- GORAB (golgin, RAB6 interacting): score 0.41; CTD; 1 papers
- IL6 (interleukin 6): score 0.40; CTD; 1 papers
- ANTXR2 (ANTXR cell adhesion molecule 2): score 0.40; CTD; 1 papers
- KL (klotho): score 0.38; CTD; 1 papers
- REN (renin): score 0.37; CTD; 1 papers
- SOD2 (superoxide dismutase 2): score 0.34; CTD; 1 papers
- POMC (proopiomelanocortin): score 0.33; CTD; 5 papers
- GPC6 (glypican 6): score 0.33; CTD; 1 papers
- CA2 (carbonic anhydrase 2): score 0.32; CTD; 1 papers
- ANXA2 (annexin A2): score 0.31; CTD; 1 papers
- GAPDH (glyceraldehyde-3-phosphate dehydrogenase): score 0.31; CTD; 1 papers
- GPX1 (glutathione peroxidase 1): score 0.31; CTD; 1 papers
- GSN (gelsolin): score 0.31; CTD; 1 papers
- LTF (lactotransferrin): score 0.31; CTD; 2 papers
- P4HB (prolyl 4-hydroxylase subunit beta): score 0.31; CTD; 1 papers
- TPM4 (tropomyosin 4): score 0.31; CTD; 1 papers
- ZDHHC13 (zDHHC palmitoyltransferase 13): score 0.31; CTD; 1 papers
- ACTG1 (actin gamma 1): score 0.30; CTD; 1 papers
- ADCY5 (adenylate cyclase 5): score 0.30; CTD; 1 papers
- ATIC (5-aminoimidazole-4-carboxamide ribonucleotide formyltransferase/IMP cyclohydrolase): score 0.30; CTD; 1 papers
- CYP24A1 (cytochrome P450 family 24 subfamily A member 1): score 0.30; CTD; 1 papers
- ENO1 (enolase 1): score 0.30; CTD; 1 papers
- FGA (fibrinogen alpha chain): score 0.30; CTD; 1 papers
- FGB (fibrinogen beta chain): score 0.30; CTD; 1 papers
- GPD2 (glycerol-3-phosphate dehydrogenase 2): score 0.30; CTD; 1 papers
- IDH2 (isocitrate dehydrogenase (NADP(+)) 2): score 0.30; CTD; 1 papers
- IL6R (interleukin 6 receptor): score 0.30; CTD; 1 papers
- PNP (purine nucleoside phosphorylase): score 0.30; CTD; 1 papers
- OXCT1 (3-oxoacid CoA-transferase 1): score 0.30; CTD; 1 papers
- PKM (pyruvate kinase M1/2): score 0.30; CTD; 1 papers
- PLEK (pleckstrin): score 0.30; CTD; 1 papers
- PSMA2 (proteasome 20S subunit alpha 2): score 0.30; CTD; 1 papers
- PSMA5 (proteasome 20S subunit alpha 5): score 0.30; CTD; 1 papers
- RSU1 (Ras suppressor protein 1): score 0.30; CTD; 1 papers
- CLEC11A (C-type lectin domain containing 11A): score 0.30; CTD; 1 papers
- TLN1 (talin 1): score 0.30; CTD; 1 papers
- TPI1 (triosephosphate isomerase 1): score 0.30; CTD; 1 papers
- U2AF1 (U2 small nuclear RNA auxiliary factor 1): score 0.30; CTD; 1 papers
- VCL (vinculin): score 0.30; CTD; 1 papers
- PIR (pirin): score 0.30; GENOMICS_ENGLAND; 1 papers
- WDR1 (WD repeat domain 1): score 0.30; CTD; 1 papers
- HDAC5 (histone deacetylase 5): score 0.30; GENOMICS_ENGLAND; 1 papers
- TUBA1B (tubulin alpha 1b): score 0.30; CTD; 1 papers
- CAP1 (cyclase associated actin cytoskeleton regulatory protein 1): score 0.30; CTD; 1 papers
- CCT2 (chaperonin containing TCP1 subunit 2): score 0.30; CTD; 1 papers
- PRDX3 (peroxiredoxin 3): score 0.30; CTD; 1 papers
- PARK7 (Parkinsonism associated deglycase): score 0.30; CTD; 1 papers
- MGLL (monoglyceride lipase): score 0.30; CTD; 1 papers
- DAAM2 (dishevelled associated activator of morphogenesis 2): score 0.30; CTD; 1 papers
- PGLS (6-phosphogluconolactonase): score 0.30; CTD; 1 papers
- RAB7B (RAB7B, member RAS oncogene family): score 0.30; CTD; 1 papers
